# negative regulation of hemopoiesis

Organism: Danio rerio
Source: Gene Ontology annotations
Aspect: biological process
Evidence codes: IMP mutant phenotype

Any process that stops, prevents or reduces the frequency, rate or extent of hemopoiesis.

Genes annotated directly (1):
- gpr65 (G protein-coupled receptor 65): acts upstream of or within, IMP PMID:26905203

Further genes annotated to more specific terms (9):
- tmem178a (transmembrane protein 178a)
- spi1b (Spi-1 proto-oncogene b)
- qkia (QKI, KH domain containing, RNA binding a)
- irf2bp2b (interferon regulatory factor 2 binding protein 2b)
- gpr137ba (G protein-coupled receptor 137Ba)
- loxl3b (lysyl oxidase like 3b)
- qki2 (QKI, KH domain containing, RNA binding 2)
- fbxw7 (F-box and WD repeat domain containing 7)
- loxl3a (lysyl oxidase like 3a)

Identifier: GO:1903707
Synonyms: down regulation of blood cell biosynthesis; down regulation of blood cell formation; down regulation of haemopoiesis; down regulation of hematopoiesis; down regulation of hemopoiesis; down-regulation of blood cell biosynthesis
Parent terms: is a negative regulation of immune system process; is a negative regulation of cell development; is a negative regulation of multicellular organismal process; is a regulation of hemopoiesis
Regulates: negatively regulates hemopoiesis
Child terms with annotated genes: negative regulation of leukocyte differentiation (9)
